ARID3A (AT-rich interaction domain 3A)
Homo sapiens, ChEA3 tissue library, brain

Content: genes co-expressed with the factor in samples of this tissue

Co-expressed genes (300):
MSR1, KAT7, LIPH, RP11-113I24.1, NABP1, MTND1P23, Z97634.3, GBP1P1, MIX23, RP11-154D6.2, MTND4P20, RP11-38O23.4, SLC25A6P1, OR5H5P, CIR1P3, OR7E99P, ZNF688, RHOXF1P2, MACC1, CEND1P1, USP9YP20, RP11-690C23.3, LCMT2, RP4-630C24.1, RP11-357E16.1,
RP11-44N17.2, OR6C64P, MTND6P17, AGGF1P7, AC004062.2, RP11-762N20.1, AC097499.2, OR8G7P, HSPA8P17, IGKV6D-41, RP11-665E10.3, DUX4L12, RP11-10E6.1, RP5-905H7.4, RP11-265D20.1, RP11-168P6.2, RP11-567B20.1, RP11-489M13.2, PRYP4, OR1M1, MTND1P33, NPAP1P7, DUX4L31, KRTAP9-4, RP11-284L19.1,
MTCYBP9, IGHV3OR16-7, RPL12P46, RP11-317O24.3, CYCSP30, OR2A41P, CYP2A7P1, KRTAP25-1, RP11-359P18.2, RP11-5P18.3, MTCO2P8, RP11-63N3.2, RP11-157B13.13, RP11-157B13.3, AC010468.3, DBET, RP11-723C11.2, RFPL4AP5, RP11-485B17.3, RP11-432M8.20, RP11-38O23.7, AC006499.7, AC006022.4, USP9YP18, RP11-366M4.18,
RP11-397K18.1, RP11-432M8.3, RP11-536P16.8, RP5-891H21.1, CRIPTOP1, RP11-552J9.13, OR11H1, DEFT1P, RP11-760D2.9, SCGB1D1, CYP2C60P, AC074033.1, RP11-609L23.3, USP9YP12, RP5-1077B9.5, SLC25A1P4, RP11-762J3.1, DEFB117, RP11-467L19.6, RP11-373D7.1, RP11-138A23.1, KRTAP9-3, RP11-715F10.6, AC009969.1, IGLV3-29,
RP11-344N17.13, RP11-536C10.2, OR5AP1P, LA16C-60G3.5, TRAV7, RP11-42I10.3, RP11-536C10.21, KRTAP9-7, FABP5P13, RP11-638D14.1, RP11-586K12.5, GS1-466O4.3, IGHV3OR16-6, RP1-139G21.4, RP11-129I12.3, SEPTIN14P17, KRT8P6, CTD-2267G17.2, AC013268.4, RPL31P9, CTD-2526L21.2, AC138623.1, RP11-616M22.10, POM121L12, DUX4L1,
DUX4L2, DUX4L3, DUX4L5, DUX4L6, PPP1R26P5, TOMM22P1, RP11-485B17.5, RP11-626K17.2, RP1-43O17.2, RBMY2UP, RP11-73B2.3, NME1P1, IGLVVI-25-1, PNPLA4P1, USP9YP32, USP9YP7, LL22NC03-84E4.13, AC127391.3, RP11-468N14.4, MTCYBP8, CTD-2151L9.2, RP11-432M8.16, RP6-166C19.22, CT476828.1, CT476828.10,
CT476828.12, CT476828.13, CT476828.14, CT476828.16, CT476828.17, CT476828.18, CT476828.19, CT476828.2, CT476828.23, CT476828.24, CT476828.25, CT476828.3, CT476828.4, CT476828.6, CT476828.9, RP11-359P14.3, GEMIN2P1, KRTAP10-8, IGHV3OR16-15, TSPY25P, IGLV3-6, MRPS17P5, RP11-196I18.2, PIEZO1P1, AF196972.10,
RPS28P1, USP9YP33, RP5-862K6.4, KRTAP9-10P, TMEM167AP1, ZNF736P2Y, IGLVVI-22-1, AC015818.6, RP11-598G2.1, RP11-167H9.1, LL22NC03-102D1.16, REXO1L4P, OR10AG1, RP5-1021I20.7, RP11-643A5.1, RP11-157B13.1, RP11-157B13.14, GS1-466O4.5, OR7G15P, RP11-266I3.7, RP11-541G7.4, RP4-663N10.3, RP11-864G5.8, IGHVII-74-1, CTD-2206N4.1,
DEFB107A, IGHVIII-76-1, OFD1P13Y, CDY19P, SNRPGP19, RP11-467N20.11, ZYXP1, RP11-564H18.1, RP13-324D24.1, IGLC4, CTD-3216D2.4, RP11-344G13.2, RP11-163I18.2, CTD-2054H24.1, AC010141.6, RP11-413N13.1, AC027124.3, TRAPPC2P8, RP11-379J13.1, RP11-19P22.3, RP11-284H12.1, IGHJ1P, IGLV3-30, AC005042.1, AC006499.9,
AC008622.1, AC010518.2, AC011380.1, AC012363.1, AC016734.1, AC022210.1, AC026449.1, AC055866.1, AC063956.1, AC063956.2, AC069499.1, AC073130.2, AC098784.1, AC104581.1, AC105009.1, AL135842.1, AL138751.1, AL158839.1, AL162426.1, AL356135.1, AP001888.1, CH17-184J24.5, CR759815.1, CR847794.1, CT476828.15,
CT476828.7, CT476828.8, GU182339.12, GU182339.6, GU182343.5, GU182347.12, GU182352.6, GU182354.3, GU182354.5, GU182358.3, IGHD1-1, IGHD1-14, IGHD1-20, IGHD1-26, IGHD1-7, IGHD1OR15-1A, IGHD1OR15-1B, IGHD2-15, IGHD2-2, IGHD2-21, IGHD2-8, IGHD3-16, IGHD3-22, IGHD3-3, IGHD3-9,
IGHD4-11, IGHD4-17, IGHD4-23, IGHD4-4, IGHD4OR15-4A, IGHD4OR15-4B, IGHD5-12, IGHD5-18, IGHD5-24, IGHD5-5, IGHD5OR15-5A, IGHD5OR15-5B, IGHD6-13, IGHD6-19, IGHD6-25, IGHD6-6, IGHD7-27, IGHVIII-22-2, MICG, NMTRS-TGA3-1, RP1-66C13.2, RP11-145M9.2, RP11-157B13.10, RP11-324E6.8, RP11-467N20.8
